Reduced peroxisomal glutaryl-CoA oxidase activity
Homo sapiens, Human Phenotype Ontology gene annotations

Diminished enzyme activity of peroxisomal glutaryl-CoA oxidase, an enzyme that metabolizes glutaryl-CoA (a metabolite of L-lysine, L-hydroxy-lysine and L-tryptophan) by dehydrogenation to glutaconyl-CoA directly followed by decarboxylation of this to crotonyl-CoA.

Identifier: HP:0034688
Parent terms: is a Abnormal circulating enzyme concentration or activity

Genes with this phenotype in their diseases (2):
- GCDH (glutaryl-CoA dehydrogenase): glutaryl-CoA dehydrogenase deficiency (OMIM:231670, 181/181)
- SUGCT (succinyl-CoA:glutarate-CoA transferase): glutaric acidemia type 3 (OMIM:231690)
